Structure: forebrain neural plate
Species: Danio rerio
Database: Alliance of Genome Resources curated wild-type expression
Description: Anterior portion of anterior neural plate that gives rise to the forebrain neural keel.
Identifier: ZFA:0007018
Parent terms: is a anatomical entity; is a portion of tissue; part of anterior neural plate
Aspect: zebrafish anatomy

Genes expressed here (26):
- zic2a (zic family member 2 (odd-paired homolog, Drosophila), a): (Gastrula:90%-epiboly, RNA in situ) PMID:11748837
- tcf7l2 (transcription factor 7 like 2): (Gastrula:Bud, RNA in situ) PMID:31829936
- emx1 (empty spiracles homeobox 1): (Gastrula:Bud, RNA in situ) PMID:19544579
- zic1 (zic family member 1 (odd-paired homolog, Drosophila)): (Gastrula:90%-epiboly, RNA in situ) PMID:11748837
- hesx1 (HESX homeobox 1): (Gastrula:Bud, RNA in situ) PMID:24380799
- emx3 (empty spiracles homeobox 3): (Gastrula:Bud, RNA in situ) PMID:12874125; (Gastrula:Bud, RNA in situ) PMID:17998248; 1 more
- zic3 (zic family member 3 heterotaxy 1 (odd-paired homolog, Drosophila)): (Gastrula:90%-epiboly, RNA in situ) PMID:11748837; (Gastrula:Bud, RNA in situ) PMID:23937294
- barhl2 (BarH like homeobox 2): (Gastrula:Bud, RNA in situ) PMID:17998248
- otx1 (orthodenticle homeobox 1): (Gastrula:90%-epiboly, RNA in situ) PMID:8619954
- tgif1 (TGFB-induced factor homeobox 1): (Gastrula:Bud, RNA in situ) PMID:17998248
- nkx2.4b (NK2 homeobox 4b): (Gastrula:Bud, RNA in situ) PMID:17604726
- arxa (aristaless related homeobox a): (Gastrula:Bud, RNA in situ) PMID:17998248
- tlc (secreted frizzled-related protein): (Gastrula:Bud, RNA in situ) PMID:17998248
- auts2b (activator of transcription and developmental regulator AUTS2 b): (Gastrula:90%-epiboly, RNA in situ) PMID:28626003
- olig2 (oligodendrocyte lineage transcription factor 2): (Gastrula:90%-epiboly, RNA in situ) PMID:12167410
- rax (retina and anterior neural fold homeobox): (Gastrula:Bud, RNA in situ) PMID:25150888; (Gastrula:Bud, RNA in situ) PMID:17604726; 1 more
- pax6a (paired box 6a): (Gastrula:Bud, RNA in situ) PMID:17719025; (Gastrula:Bud, RNA in situ) PMID:1352238; 1 more
- neurod1 (neuronal differentiation 1): (Gastrula:Bud, RNA in situ) PMID:9733104
- st8sia1 (ST8 alpha-N-acetyl-neuraminide alpha-2,8-sialyltransferase 1): (Gastrula:Bud, RNA in situ) PMID:18642128
- cyp26a1 (cytochrome P450 family 26 subfamily A member 1): (Gastrula:Bud, RNA in situ) PMID:23937294; (Gastrula:90%-epiboly, RNA in situ) PMID:18031199
- six3a (SIX homeobox 3a): (Gastrula:Bud, RNA in situ) PMID:10704853; (Gastrula:Bud, RNA in situ) PMID:21467072
- otx2b (orthodenticle homeobox 2b): (Gastrula:Bud, RNA in situ) PMID:21467072; (Gastrula:Bud, RNA in situ) PMID:24998929; 5 more
- epha4a (eph receptor A4a): (Gastrula:Bud, RNA in situ) PMID:8692269
- six3b (SIX homeobox 3b): (Gastrula:Bud, RNA in situ) PMID:25150888; (Gastrula:Bud, RNA in situ) PMID:9655819; 1 more
- pou3f1 (POU class 3 homeobox 1): (Gastrula:Bud, RNA in situ) PMID:8674416
- dbx1a (developing brain homeobox 1a): (Gastrula:90%-epiboly, RNA in situ) PMID:7907015
